Organism: Homo sapiens
Source: Probes & Drugs

Targets (12):
- CHEK1 (checkpoint kinase 1): biochemical pActivity 7.3
- EPHA1 (EPH receptor A1): biochemical pActivity 7.51
- FER (FER tyrosine kinase): biochemical pActivity 7.29
- FLT3 (fms related receptor tyrosine kinase 3): inhibitor; biochemical pActivity 8.34; cellular pActivity 8.34
- JAK3 (Janus kinase 3): inhibitor; biochemical pActivity 6.94
- KDR (kinase insert domain receptor): inhibitor; biochemical pActivity 6.87; cellular pActivity 6.87
- PAK4 (p21 (RAC1) activated kinase 4): biochemical pActivity 7.12
- PDGFRA (platelet derived growth factor receptor alpha): biochemical pActivity 7.35
- PHKG2 (phosphorylase kinase catalytic subunit gamma 2): biochemical pActivity 6.65
- RET (ret proto-oncogene): biochemical pActivity 7.9
- SYK (spleen associated tyrosine kinase): inhibitor; biochemical pActivity 8.25; cellular pActivity 8.25; drug target
- ZAP70 (zeta chain of T cell receptor associated protein kinase 70): inhibitor; biochemical pActivity 7.13

Compound: mivavotinib
